CNS neuroblastoma with FOXR2 activation
Homo sapiens, Rat Genome Database disease ontology annotations

A central nervous system neuroblastoma that is characterized by FOXR2 activation and that is composed of small, round cells with hyperchromatic nuclei surrounded by a clear halo.

Identifier: DOID:0080906
Synonyms: central nervous system neuroblastoma with FOXR2 activation; CNS NB-FOXR2; CNS neuroblastoma, FOXR2-activated
Parent terms: is a central nervous system neuroblastoma
Evidence codes: IAGP association of genotype and phenotype

Genes annotated directly (2):
- AKT3 (AKT serine/threonine kinase 3): IAGP from ClinVar PMID:18813315
- DIS3 (DIS3 exosome endoribonuclease and 3'-5' exoribonuclease): IAGP from ClinVar PMID:20531386
